Organism: Macaca mulatta
Source: Gene Ontology annotations
Aspect: molecular function
Evidence codes: IBA biological aspect of ancestor; IEA electronic annotation

Genes annotated directly (4):
- CHTOP (chromatin target of PRMT1): enables, IEA; IBA
- CXXC4 (CXXC finger protein 4): enables, IBA
- CXXC5 (CXXC finger protein 5): enables, IBA; IEA
- MECP2: enables, IBA; IEA

Genes annotated directly: enables, IEA (18):
- DNMT1 (DNA methyltransferase 1)
- ZBTB38 (zinc finger and BTB domain containing 38)
- ZBTB33 (zinc finger and BTB domain containing 33)
- TET3 (tet methylcytosine dioxygenase 3)
- PRMT5 (protein arginine methyltransferase 5)
- CDX1 (caudal type homeobox 1)
- ZBTB4 (zinc finger and BTB domain containing 4)
- CDX2 (caudal type homeobox 2)
- HOXB13 (homeobox B13)
- UHRF1 (ubiquitin like with PHD and ring finger domains 1)
- LRWD1 (leucine rich repeats and WD repeat domain containing 1)
- TET1 (tet methylcytosine dioxygenase 1)
- ERH (ERH mRNA splicing and mitosis factor)
- MBD2
- ZBTB21 (zinc finger and BTB domain containing 21)
- MBD3
- PRMT1 (protein arginine methyltransferase 1)
- LHX4 (LIM homeobox 4)

GO term: methyl-CpG binding
Binding to a methylated cytosine/guanine dinucleotide.
Identifier: GO:0008327
Parent terms: is a nucleotide binding; is a sequence-specific DNA binding
